# NADH Cytochrome B5 Reductase Deficiency

Organism: Homo sapiens
Source: Rat Genome Database disease ontology annotations
Evidence codes: EXP inferred from experiment; IAGP association of genotype and phenotype

Genes annotated directly (1):
- CYB5R3 (cytochrome b5 reductase 3): EXP from CTD; IAGP from ClinVar; IAGP from OMIM; 9 more

Identifier: DOID:9002339
Synonyms: CYB5R3-related condition; CYB5R3-RELATED DISORDERS; DEFICIENCY OF CYTOCHROME-B5 REDUCTASE; diaphorase deficiency; methemoglobinaemia, CYB5R3-related; Methemoglobinemia, Congenital, Autosomal Recessive
Parent terms: is a methemoglobinemia
